PMC7433817 F6
Homo sapiens, Enrichr library PFOCR Pathways 2023

Study: PMC7433817
Set type: genes read from a pathway figure of a published paper
Resource: https://pfocr.wikipathways.org/

Genes (12):
- ACRBP (acrosin binding protein)
- ADCYAP1 (adenylate cyclase activating polypeptide 1)
- AXL (AXL receptor tyrosine kinase)
- CCNE1 (cyclin E1)
- CTBP1 (C-terminal binding protein 1)
- GNAS (GNAS complex locus)
- KIT (KIT proto-oncogene, receptor tyrosine kinase)
- LRP10 (LDL receptor related protein 10)
- MDM2 (MDM2 proto-oncogene)
- MET (MET proto-oncogene, receptor tyrosine kinase)
- MTOR (mechanistic target of rapamycin kinase)
- RET (ret proto-oncogene)
